Organism: Homo sapiens
Source: Harmonizome dataset GO Molecular Function Annotations 2023
Set type: molecular function
Association: gene-molecular function associations from curated gene annotations
Measurement: association by literature curation

Genes (17):
PDE4A, PDE4D, PDE4C, PDE9A, PDE11A, PDE7B, PDE10A, PDE1B, PDE2A, PDE7A, PDE8B, PDE5A, PDE1C, PDE8A, PDE3A, PDE4B, PDE3B

Gene set: 3',5'-cyclic-nucleotide phosphodiesterase activity
Catalysis of the reaction: nucleoside 3',5'-cyclic phosphate + H2O = nucleoside 5'-phosphate. (Gene Ontology, GO_0004114)
Link: http://amigo.geneontology.org/amigo/term/GO:0004114
